# Tead4 (TEA domain family member 4)

Organism: Mus musculus
Source: TransmiR v3, ChIP-seq

Level 1: binding at a predicted promoter (175):
mmu-let-7g, mmu-mir-101c, mmu-mir-106b, mmu-mir-1191a, mmu-mir-12181, mmu-mir-12185, mmu-mir-12189, mmu-mir-12191, mmu-mir-12195, mmu-mir-12196, mmu-mir-12197, mmu-mir-12198, mmu-mir-12201, mmu-mir-12206, mmu-mir-126a, mmu-mir-128-1, mmu-mir-130c, mmu-mir-133b, mmu-mir-137, mmu-mir-138-2, mmu-mir-15a, mmu-mir-16-1, mmu-mir-17, mmu-mir-1843b, mmu-mir-185,
mmu-mir-1893, mmu-mir-18a, mmu-mir-1900, mmu-mir-1927, mmu-mir-1932, mmu-mir-1941, mmu-mir-1942, mmu-mir-1962, mmu-mir-1964, mmu-mir-196a-1, mmu-mir-1970b, mmu-mir-1982, mmu-mir-1983, mmu-mir-19a, mmu-mir-19b-1, mmu-mir-205, mmu-mir-206, mmu-mir-20a, mmu-mir-21a, mmu-mir-23a, mmu-mir-24-2, mmu-mir-25, mmu-mir-27a, mmu-mir-2861, mmu-mir-290b,
mmu-mir-292b, mmu-mir-29a, mmu-mir-29b-1, mmu-mir-3058, mmu-mir-3059, mmu-mir-30a, mmu-mir-30c-1, mmu-mir-30e, mmu-mir-3102, mmu-mir-3108, mmu-mir-3109, mmu-mir-32, mmu-mir-326, mmu-mir-335, mmu-mir-339, mmu-mir-3471-1, mmu-mir-3473e, mmu-mir-378a, mmu-mir-378c, mmu-mir-3960, mmu-mir-467h, mmu-mir-483, mmu-mir-486a, mmu-mir-496b, mmu-mir-505,
mmu-mir-5101, mmu-mir-5104b, mmu-mir-5112, mmu-mir-5113, mmu-mir-5118, mmu-mir-5119, mmu-mir-5127, mmu-mir-5134, mmu-mir-5135, mmu-mir-5615-1, mmu-mir-5615-2, mmu-mir-5616, mmu-mir-5620, mmu-mir-5621, mmu-mir-6236, mmu-mir-6341, mmu-mir-6349, mmu-mir-6366, mmu-mir-6369, mmu-mir-6374, mmu-mir-6392, mmu-mir-6397, mmu-mir-6399, mmu-mir-6406, mmu-mir-6409,
mmu-mir-6415, mmu-mir-6416, mmu-mir-6417, mmu-mir-6546, mmu-mir-677, mmu-mir-688, mmu-mir-6896, mmu-mir-6899, mmu-mir-6910, mmu-mir-6911, mmu-mir-6917, mmu-mir-692-3, mmu-mir-6927, mmu-mir-6928, mmu-mir-693, mmu-mir-6930, mmu-mir-6932, mmu-mir-6933, mmu-mir-6941, mmu-mir-695, mmu-mir-6955, mmu-mir-6958, mmu-mir-6965, mmu-mir-6969, mmu-mir-6977,
mmu-mir-6980, mmu-mir-6981, mmu-mir-6996, mmu-mir-6998, mmu-mir-6999, mmu-mir-7001, mmu-mir-7003, mmu-mir-7004, mmu-mir-7011, mmu-mir-7015, mmu-mir-7017, mmu-mir-7018, mmu-mir-7019, mmu-mir-702, mmu-mir-7023, mmu-mir-7025, mmu-mir-7029, mmu-mir-703, mmu-mir-7039, mmu-mir-7045, mmu-mir-7054, mmu-mir-7057, mmu-mir-7059, mmu-mir-7060, mmu-mir-7073,
mmu-mir-7079, mmu-mir-7085, mmu-mir-7088, mmu-mir-7089, mmu-mir-7090, mmu-mir-711, mmu-mir-7227, mmu-mir-7239, mmu-mir-7240, mmu-mir-743a, mmu-mir-743b, mmu-mir-7653, mmu-mir-7656, mmu-mir-7658, mmu-mir-7659, mmu-mir-7664, mmu-mir-7671, mmu-mir-7681, mmu-mir-7687, mmu-mir-8097, mmu-mir-8112, mmu-mir-8113, mmu-mir-8120, mmu-mir-92a-1, mmu-mir-93

Level 2: binding at a promoter supported by high-throughput data (146):
- mmu-mir-3098
- mmu-mir-2139
- mmu-mir-7071
- mmu-mir-3569
- mmu-mir-6964
- mmu-mir-6904
- mmu-mir-221
- mmu-mir-8115
- mmu-mir-706
- mmu-mir-6968
- mmu-mir-33
- mmu-mir-7000
- mmu-mir-7661
- mmu-mir-6407
- mmu-mir-1894
- mmu-mir-7678
- mmu-mir-3084-1
- mmu-mir-15b
- mmu-mir-6916
- mmu-mir-7674
- mmu-mir-7654
- mmu-mir-7236
- mmu-mir-686
- mmu-mir-6920
- mmu-mir-345
- mmu-let-7f-1
- mmu-mir-301a
- mmu-mir-7061
- mmu-mir-6913
- mmu-mir-6940
- mmu-mir-5131
- mmu-mir-6960
- mmu-mir-491
- mmu-mir-719
- mmu-mir-5125
- mmu-mir-6946
- mmu-mir-3064
- mmu-mir-1249
- mmu-mir-7009
- mmu-mir-7677
- mmu-mir-1933
- mmu-mir-802
- mmu-mir-26a-2
- mmu-mir-7682
- mmu-mir-208b
- mmu-mir-7068
- mmu-mir-671
- mmu-mir-6972
- mmu-mir-6951
- mmu-let-7a-1
- mmu-mir-7679
- mmu-mir-210
- mmu-mir-130a
- mmu-mir-761
- mmu-mir-6391
- mmu-mir-7225
- mmu-mir-682
- mmu-mir-148b
- mmu-mir-877
- mmu-mir-1951
- mmu-mir-1938
- mmu-mir-200b
- mmu-mir-7668
- mmu-mir-6345
- mmu-mir-5098
- mmu-mir-6908
- mmu-mir-7082
- mmu-mir-2137
- mmu-mir-5124a
- mmu-mir-664
- mmu-mir-1958
- mmu-mir-5622
- mmu-mir-92b
- mmu-mir-6903
- mmu-mir-5100
- mmu-mir-6979
- mmu-mir-744
- mmu-mir-6987
- mmu-mir-7030
- mmu-mir-7042
- mmu-mir-7036b
- mmu-mir-6359
- mmu-mir-6966
- mmu-mir-151
- mmu-mir-3101
- mmu-mir-214
- mmu-mir-7115
- mmu-mir-8098
- mmu-mir-222
- mmu-mir-709
- mmu-mir-7074
- mmu-mir-1950
- mmu-mir-6988
- mmu-mir-423
- mmu-mir-429
- mmu-mir-1960
- mmu-mir-1839
- mmu-mir-707
- mmu-mir-546
- mmu-mir-7038
- mmu-mir-7655
- mmu-mir-16-2
- mmu-mir-200a
- mmu-mir-6400
- mmu-mir-7051
- mmu-mir-6948
- mmu-mir-5116
- mmu-mir-6990
- mmu-mir-8102
- mmu-mir-30d
- mmu-mir-199a-1
- mmu-mir-872
- mmu-mir-5133
- mmu-mir-6954
- mmu-let-7d
- mmu-mir-7008
- mmu-mir-6992
- mmu-mir-22
- mmu-mir-7646
- mmu-mir-6241
- mmu-mir-692-1
- mmu-mir-7040
- mmu-mir-5619
- mmu-mir-3091
- mmu-mir-6997
- mmu-mir-3112
- mmu-mir-331
- mmu-mir-199a-2
- mmu-mir-7665
- mmu-mir-7118
- mmu-mir-7237
- mmu-mir-6902
- mmu-mir-324
- mmu-mir-6934
- mmu-mir-3572
- mmu-mir-26b
- mmu-mir-7675
- mmu-mir-7021
- mmu-mir-3068
- mmu-mir-6937
- mmu-mir-7031
- mmu-mir-6541
- mmu-mir-219b
- mmu-mir-139
- mmu-mir-704
- mmu-mir-6976
